# cerebellum formation

Organism: Danio rerio
Source: Gene Ontology annotations
Aspect: biological process
Evidence codes: IMP mutant phenotype

The process that gives rise to the cerebellum. This process pertains to the initial formation of a structure from unspecified parts. The cerebellum is the portion of the brain in the back of the head between the cerebrum and the pons. The cerebellum controls balance for walking and standing, modulates the force and range of movement and is involved in the learning of motor skills.

Genes annotated directly (1):
- fgf8a (fibroblast growth factor 8a): acts upstream of or within, IMP PMID:12591239

Identifier: GO:0021588
Parent terms: is a anatomical structure formation involved in morphogenesis; part of hindbrain formation; part of cerebellum morphogenesis
